GO term: UMP kinase activity
Species: Rattus norvegicus
Database: Gene Ontology annotations
Description: Catalysis of the reaction: ATP + UMP = ADP + UDP.
Identifier: GO:0033862
Parent terms: is a nucleoside monophosphate kinase activity
Aspect: molecular function
Evidence codes: IBA biological aspect of ancestor; IDA direct assay; IEA electronic annotation; ISO sequence orthology

Genes annotated directly (3):
- Ak9 (adenylate kinase 9): enables, IBA
- Cmpk1 (cytidine/uridine monophosphate kinase 1): enables, IDA PMID:192455; IDA PMID:3010881; IBA; IEA; 1 more
- Cmpk2 (cytidine/uridine monophosphate kinase 2): enables, IEA; ISO
